dilated cardiomyopathy 1CC
Rattus norvegicus, Rat Genome Database disease ontology annotations

A dilated cardiomyopathy that has material basis in mutation in the NEXN gene on chromosome 1p31.1.

Identifier: DOID:0110424
Synonyms: CMD1CC
Parent terms: is a autosomal dominant disease; is a dilated cardiomyopathy
Evidence codes: ISO sequence orthology; ISS sequence or structural similarity

Genes annotated directly (1):
- Nexn (nexilin (F actin binding protein)): ISO from CTD; ISO from OMIM; ISO from ClinVar PMID:16199547; 1 more
